# MEC1 HAEMATOPOIETIC AND LYMPHOID TISSUE

Organism: Homo sapiens
Source: Enrichr library Cancer Cell Line Encyclopedia
Set type: genes highly expressed in a cancer cell line relative to other lines
Resource: https://portals.broadinstitute.org/ccle/home

Genes (228):
TBX21 SETX CHD2 PKHD1L1 TLR7 CCR7 GABRA4 NETO1 CRTAM TREM1 SP140 SLAMF6 ABCA6 IPCEF1 CD300A CXCR3 DNASE1L3 PILRA ARHGAP6 HCK UNC13C GPR183 CD27 IGHM CD48
C9orf57 SERPINB9 TRAF3IP3 HLA-DOB CACNB4 CYSLTR1 NEXMIF IGKC LOC284561 PYHIN1 CD22 PATE2 LOC100506457 CCL22 TLR1 TLR8 FLJ43390 GPR18 LOC100507616 CLEC4A ZBTB32 GIMAP7 NAPSB SLAMF1 COL24A1
RASGRP3 MS4A7 CCR6 SLAMF7 ARPC5L FCMR SLC39A9 CR1 DNAJC5B SLC14A2 PRR18 ERICH3 EGR2 TNFSF14 CD80 HCG22 CD69 LINC00226 HERPUD2 OR5K1 DCAF17 LINC00528 HVCN1 GIMAP6 GPR174
LINC00471 FBXW11 IL10 CR2 NCR3 LOC100506762 WBP2NL FGR CHI3L2 PAOX GZMK TLR10 LOC100131733 MSL3 PIK3R6 ADPRH PTPN22 NIPSNAP3B HECW2 POU2AF1 LOC100505500 FCGR2B CCDC110 LNPEP PPP1R16B
IGKV4-1 GTSF1L GIMAP8 TNFSF11 LOC285972 DNAJB14 NHLRC2 C12orf42 SLCO5A1 ANKRD44 AICDA CD19 ISX BANK1 MS4A1 FNBP1 GPR15 TMEM156 LOC100130855 HLA-DQA1 LOC284749 CBX3P2 GPR65 SLC10A7 IL18R1
NIN LINC00158 LOC400958 IGHV1-69 GZMH GNLY FLT1 JCHAIN PLEK THEMIS2 IFNA2 IKZF3 CLECL1 ARHGAP9 LOC100505797 CLEC4M UGT2B17 FFAR2 CD226 KCNMB2 LOC728175 EGOT PARP15 MIR155HG IKZF2
ZNF831 LILRB1 TNFRSF17 IL18RAP ABCB4 SPCS2 SP4 LOC100287216 LOC100507266 OAS2 FCER2 CXCL9 ST6GAL1 LOC554206 BLNK LY86 TRIM69 IL2RB CCL4 PRF1 MIOS SAMSN1 ELK4 LOC100049716 NME8
PNOC STAP1 HLA-DPB1 PI4K2B CARF GNGT2 LRRTM4 MNDA HCST GCSAM CR1L RUBCNL IFI44L LTA PVRIG SNX25 CDK5R1 LEKR1 CD52 UTY LOC100130458 KBTBD8 TLK1 CCDC141 RFX3
TBXT EBI3 RGS1 CREB5 RNASE6 TLR6 P2RY10 B3GNT2 HCG26 FGD2 BTLA IRF4 IL21R GRAP2 SELL MAP3K8 CNR2 BLK C9orf43 LAX1 IRF8 GVINP1 IL16 ST8SIA4 STK4
ENTPD1 LY9 LOC100507006
